Organism: Sus scrofa
Source: Gene Ontology annotations
Aspect: biological process
Evidence codes: IEA electronic annotation

Genes annotated directly: involved in, IEA (17):
- CHRNA10 (cholinergic receptor nicotinic alpha 10 subunit)
- CHRNA1 (cholinergic receptor nicotinic alpha 1 subunit)
- CHRNA3 (cholinergic receptor nicotinic alpha 3 subunit)
- CHRNA5 (cholinergic receptor nicotinic alpha 5 subunit)
- CHRNA9 (cholinergic receptor nicotinic alpha 9 subunit)
- CHRNA4 (cholinergic receptor nicotinic alpha 4 subunit)
- LOC100512810 (acetylcholine receptor subunit epsilon)
- CHRNB2 (cholinergic receptor nicotinic beta 2 subunit)
- INSYN1 (inhibitory synaptic factor 1)
- CHRNB3 (cholinergic receptor nicotinic beta 3 subunit)
- CHRNG (cholinergic receptor nicotinic gamma subunit)
- CHRND (cholinergic receptor nicotinic delta subunit)
- CHRNA7 (cholinergic receptor nicotinic alpha 7 subunit)
- CHRNA6 (cholinergic receptor nicotinic alpha 6 subunit)
- CHRNB1 (cholinergic receptor nicotinic beta 1 subunit)
- CHRNA2 (cholinergic receptor nicotinic alpha 2 subunit)
- NOTCH1 (notch receptor 1)

Further genes annotated to more specific terms (23):
- GLRA3 (glycine receptor alpha 3)
- LRRK2 (leucine rich repeat kinase 2)
- GLRA2 (glycine receptor alpha 2)
- P2RX2 (purinergic receptor P2X 2)
- GLRA1 (glycine receptor alpha 1)
- GRIN2A (glutamate ionotropic receptor NMDA type subunit 2A)
- NPFF (neuropeptide FF-amide peptide precursor)
- GRIN2C (glutamate ionotropic receptor NMDA type subunit 2C)
- P2RX7 (purinergic receptor P2X 7)
- MPP2 (MAGUK p55 scaffold protein 2)
- BEGAIN (brain enriched guanylate kinase associated)
- GRIK2 (glutamate ionotropic receptor kainate type subunit 2)
- GRIN2B (glutamate ionotropic receptor NMDA type subunit 2B)
- LOC100525376 (glycine receptor subunit alpha-4)
- GRIN2D (glutamate ionotropic receptor NMDA type subunit 2D)
- P2RX4 (purinergic receptor P2X 4)
- GLRB (glycine receptor beta)
- GABRB3 (gamma-aminobutyric acid type A receptor subunit beta3)
- P2RX1 (purinergic receptor P2X 1)
- NPAS4 (neuronal PAS domain protein 4)
- P2RX5 (purinergic receptor P2X 5)
- P2RX6 (purinergic receptor P2X 6)
- P2RX3 (purinergic receptor P2X 3)

GO term: chemical synaptic transmission, postsynaptic
The part of synaptic transmission occurring in the post-synapse: a signal transduction pathway consisting of neurotransmitter receptor activation and its effects on postsynaptic membrane potential and the ionic composition of the postsynaptic cytosol.
Identifier: GO:0099565
Synonyms: postsynaptic process involved in chemical synaptic transmission
Parent terms: is a cell surface receptor signaling pathway; is a nervous system process; part of chemical synaptic transmission
Child terms with annotated genes: excitatory postsynaptic potential (37); inhibitory postsynaptic potential (2)
